# REACTOME_EXTRACELLULAR_MATRIX_ORGANIZATION

Organism: Mus musculus
Source: MSigDB 2026.2.Mm, Reactome pathways

Extracellular matrix organization

Members (263):
A2m Acan Acta1 Acta2 Actb Actc1 Actg1 Actg2 Adam10 Adam12 Adam15 Adam19 Adam8 Adamts14 Adamts2 Adamts3 Adamts4 Adamts5 Agrn App Bcan Bgn Bmp1 Bmp10 Bmp2
Bmp4 Bmp7 Bsg Capn1 Capn10 Capn11 Capn12 Capn13 Capn15 Capn2 Capn3 Capn5 Capn6 Capn7 Capn8 Capn9 Capns1 Capns2 Cast Cd44 Cd47 Ceacam1 Cma1 Col10a1 Col11a1
Col11a2 Col12a1 Col13a1 Col14a1 Col15a1 Col16a1 Col17a1 Col18a1 Col19a1 Col1a2 Col20a1 Col22a1 Col23a1 Col24a1 Col25a1 Col26a1 Col27a1 Col28a1 Col2a1 Col3a1 Col4a1 Col4a2 Col4a4 Col4a5 Col4a6
Col5a1 Col5a2 Col5a3 Col6a1 Col6a2 Col6a3 Col6a5 Col6a6 Col7a1 Col8a1 Col8a2 Col9a1 Col9a2 Col9a3 Colgalt1 Colgalt2 Comp Crtap Ctrb1 Ctsb Ctsd Ctsg Ctsk Ctsl Ctss
Dag1 Dcn Ddr1 Ddr2 Dmd Dmp1 Drp2 Dspp Dtna Dtnb Efemp2 Elane Eln Emilin1 Emilin2 Emilin3 F11r Fbln2 Fbln5 Fbn1 Fbn2 Fga Fgb Fgf2 Fgg
Fn1 Furin Gdf5 Hapln1 Htra1 Ibsp Icam1 Icam2 Icam4 Icam5 Itga1 Itga10 Itga11 Itga2 Itga2b Itga3 Itga4 Itga5 Itga6 Itga7 Itga8 Itga9 Itgad Itgae Itgal
Itgam Itgav Itgax Itgb1 Itgb3 Itgb4 Itgb6 Itgb7 Itgb8 Jam2 Jam3 Klk7 Klkb1 Lama4 Lox Loxl1 Loxl2 Loxl3 Loxl4 Ltbp1 Ltbp2 Ltbp3 Ltbp4 Lum Madcam1
Megf11 Mfap2 Mfap4 Mfap5 Mmp10 Mmp11 Mmp12 Mmp13 Mmp14 Mmp15 Mmp16 Mmp17 Mmp19 Mmp1b Mmp2 Mmp20 Mmp24 Mmp25 Mmp3 Mmp7 Mmp8 Mmp9 Nid1 Nid2 Optc
P3h1 P3h2 P3h3 P4hb Pcolce Pcolce2 Pecam1 Phykpl Plg Plod1 Plod2 Plod3 Ppib Prss1 Prss1l Prss2 Prss3 Prss3l Pxdn Scube1 Scube3 Sdc1 Sdc2 Sdc3 Sdc4
Serpine1 Serpinh1 Sgca Sgcb Sgcd Sgce Sgcg Sgcz Sh3pxd2a Snta1 Sntb1 Sntb2 Sntg2 Spock3 Spp1 Sspn Tgfb1 Tgfb2 Tgfb3 Thbs1 Timp1 Timp2 Tll1 Tll2 Tmprss6
Tnc Tnn Tnr Tnxb Tpsb2 Try10 Try4 Try5 Utrn Vcam1 Vcan Vtn Vwf

Exact source: R-MMU-1474244
